# Squamous epithelial cell, Uterine cervix

Organism: Homo sapiens
Source: CellMarker 2.0
Tissue: Uterine cervix
Condition: normal

Marker genes (2):
- KRT5 (keratin 5): experiment (PMID 33462395)
- CTSA (cathepsin A): experiment (PMID 33462395)

Papers: Opposing Wnt signals regulate cervical squamocolumnar homeostasis and emergence of metaplasia. Nature cell biology 2021 (PMID 33462395)
